# complement activation, lectin pathway (GO:0001867)

Organism: Homo sapiens
Source: miEAA, GO Annotations indirect mature

microRNAs (90):
- hsa-miR-103a-2-5p
- hsa-miR-125a-5p
- hsa-miR-1273c
- hsa-miR-1273h-5p
- hsa-miR-1279
- hsa-miR-128-3p
- hsa-miR-129-5p
- hsa-miR-1303
- hsa-miR-149-3p
- hsa-miR-1827
- hsa-miR-216a-3p
- hsa-miR-26b-5p
- hsa-miR-29a-3p
- hsa-miR-29b-3p
- hsa-miR-29c-3p
- hsa-miR-3065-3p
- hsa-miR-30b-3p
- hsa-miR-3117-5p
- hsa-miR-3149
- hsa-miR-3192-5p
- hsa-miR-335-5p
- hsa-miR-3658
- hsa-miR-3665
- hsa-miR-3672
- hsa-miR-3680-3p
- hsa-miR-3681-3p
- hsa-miR-3683
- hsa-miR-3689a-3p
- hsa-miR-3689b-3p
- hsa-miR-3689c
- hsa-miR-3713
- hsa-miR-383-3p
- hsa-miR-3929
- hsa-miR-3977
- hsa-miR-4311
- hsa-miR-4324
- hsa-miR-4329
- hsa-miR-4422
- hsa-miR-4478
- hsa-miR-450a-5p
- hsa-miR-450b-5p
- hsa-miR-4519
- hsa-miR-4635
- hsa-miR-4640-5p
- hsa-miR-4649-3p
- hsa-miR-4696
- hsa-miR-4722-5p
- hsa-miR-4726-5p
- hsa-miR-4728-5p
- hsa-miR-4768-3p
- hsa-miR-485-5p
- hsa-miR-499b-5p
- hsa-miR-501-3p
- hsa-miR-502-3p
- hsa-miR-507
- hsa-miR-544b
- hsa-miR-557
- hsa-miR-5584-5p
- hsa-miR-5589-3p
- hsa-miR-617
- hsa-miR-619-3p
- hsa-miR-628-5p
- hsa-miR-6499-3p
- hsa-miR-6508-3p
- hsa-miR-664a-3p
- hsa-miR-665
- hsa-miR-6779-5p
- hsa-miR-6780a-5p
- hsa-miR-6785-5p
- hsa-miR-6799-5p
- hsa-miR-6808-5p
- hsa-miR-6835-3p
- hsa-miR-6864-3p
- hsa-miR-6866-5p
- hsa-miR-6873-5p
- hsa-miR-6883-5p
- hsa-miR-6884-5p
- hsa-miR-6893-5p
- hsa-miR-7106-5p
- hsa-miR-7160-5p
- hsa-miR-764
- hsa-miR-7851-3p
- hsa-miR-7976
- hsa-miR-7977
- hsa-miR-8064
- hsa-miR-8070
- hsa-miR-8485
- hsa-miR-873-3p
- hsa-miR-877-5p
- hsa-miR-940
